Phenotype: pharyngeal arch cartilage
Species: Danio rerio
Database: ZFIN single-gene phenotypes, by affected structure or process
Identifier: ZFA:0001460
Synonyms: pharyngeal arch cartilages; splanchnocranium cartilage
Parent terms: is a anatomical entity; is a cranial cartilage; part of splanchnocranium
Child terms with annotated genes: Meckel's cartilage (312); copula (1); palatoquadrate cartilage (141); ceratohyal cartilage (284); hyosymplectic cartilage (64); basihyal cartilage (43); interhyal cartilage (10); ceratobranchial cartilage (169); hypobranchial cartilage (8); epibranchial cartilage (2); articular cartilage (1)
Aspect: zebrafish anatomy
Further genes annotated only to more specific terms: 343

Genes whose perturbation gives this phenotype (141):
- acsl4b (acyl-CoA synthetase long chain family member 4b): (malformed) WT + MO1-acsl4b ZDB-PUB-180929-4
- aldh7a1 (aldehyde dehydrogenase 7 family, member A1): (morphology) AB/TL + MO2-aldh7a1 ZDB-PUB-140710-9
- apa: (decreased size) apa<m364/m364> (AB) ZDB-PUB-970210-31
- arl6ip1 (ARL6 interacting reticulophagy regulator 1): (absent) AB + MO1-arl6ip1 + MO4-tp53 ZDB-PUB-120326-14; (absent) AB + MO1-arl6ip1 ZDB-PUB-120326-14
- b3gat3 (beta-1,3-glucuronyltransferase 3 (glucuronosyltransferase I)): (chondrocyte disorganized) b3gat3<hi307Tg/hi307Tg>; y1Tg ZDB-PUB-120809-5; (decreased length) b3gat3<hi307Tg/hi307Tg>; y1Tg ZDB-PUB-120809-5; (chondrocyte circular) b3gat3<hi307Tg/hi307Tg>; y1Tg ZDB-PUB-120809-5; 2 more
- bap1 (BRCA1 associated deubiquitinase 1): (malformed) AB + MO1-bap1 ZDB-PUB-170430-8
- barx1 (BARX homeobox 1): (chondroblast disorganized) EKW + MO1-barx1 ZDB-PUB-080707-2
- bcl9 (BCL9 transcription coactivator): (canonical Wnt signaling pathway decreased occurrence) bcl9<zh714/zh714>; ia5Tg ZDB-PUB-181028-1; (decreased amount) bcl9<zh714/zh714>; ia5Tg ZDB-PUB-181028-1; (malformed) bcl9<zh714/zh714> ZDB-PUB-181028-1
- bmp3 (bone morphogenetic protein 3): (morphology) WT + MO1-bmp3 ZDB-PUB-120813-6; (morphology) WT + MO2-bmp3 ZDB-PUB-120813-6
- caspa (caspase a): (disorganized) WT + MO1-caspa ZDB-PUB-030117-3
- ccn6 (cellular communication network factor 6): (fragile) WT + MO1-ccn6 ZDB-PUB-070912-4
- chd7 (chromodomain helicase DNA binding protein 7): (decreased amount) TU + MO3-chd7 + MO8-chd7 ZDB-PUB-190507-30; (morphology) ba2Tg + MO3-chd7 ZDB-PUB-160716-5; (lacks parts or has fewer parts of type ceratobranchial 4 cartilage) chd7<sr5/sr5> ZDB-PUB-221227-3
- chn: (cell undifferentiated) chn<b146> (AB) ZDB-PUB-961014-987; (absent) chn<b146> (AB) ZDB-PUB-961014-987
- chrna1 (cholinergic receptor nicotinic alpha 1 subunit): (morphology) chrna1<b107/b107> ZDB-PUB-120815-3
- cnbpa (CCHC-type zinc finger, nucleic acid binding protein a): (aplastic) WT + MO1-cnbpa ZDB-PUB-070513-1
- col11a1a (collagen, type XI, alpha 1a): (morphology) AB + MO1-col11a1a ZDB-PUB-221025-15; (morphology) y1Tg + MO1-col11a1a ZDB-PUB-221025-15
- col11a2 (collagen, type XI, alpha 2): (disorganized) WT + MO1-col11a2 ZDB-PUB-090731-13
- cops6 (COP9 signalosome subunit 6): (malformed) AB + MO1-cops6 ZDB-PUB-170430-8
- cpamd8 (C3 and PZP like alpha-2-macroglobulin domain containing 8): (decreased size) WT + CRISPR2-cpamd8 + CRISPR3-cpamd8 ZDB-PUB-200422-75; (decreased size) WT + CRISPR4-cpamd8 + CRISPR5-cpamd8 ZDB-PUB-200422-75
- creb3l2 (cAMP responsive element binding protein 3 like 2): (decreased size) creb3l2<m662/m662> (AB) ZDB-PUB-970210-31
- crispld2 (cysteine rich secretory protein LCCL domain containing 2): (malformed) ba2Tg + MO3-crispld2 ZDB-PUB-150825-57
- cspg4 (chondroitin sulfate proteoglycan 4): (deformed) AB + MO1-cspg4 ZDB-PUB-200403-244
- cyld (CYLD lysine 63 deubiquitinase): (malformed) AB + MO1-cyld ZDB-PUB-170430-8
- cyld2 (cylindromatosis (turban tumor syndrome) 2): (malformed) AB + MO1-cyld2 ZDB-PUB-170430-8
- dcn (decorin): (condensed) WT + MO2-dcn ZDB-PUB-090217-33; (bent) WT + MO2-dcn ZDB-PUB-090217-33
- dlx1a (distal-less homeobox 1a): (decreased size) WT + MO1-dlx1a ZDB-PUB-071227-20; (deformed) WT + MO1-dlx1a ZDB-PUB-071227-20
- dlx2a (distal-less homeobox 2a): (deformed) WT + MO2-dlx2a ZDB-PUB-071227-20; (decreased size) WT + MO2-dlx2a ZDB-PUB-071227-20
- dlx5a (distal-less homeobox 5a): (cartilage element mislocalised) dlx5a<j1073aGt/j1073aGt> ZDB-PUB-191204-12
- edn1 (endothelin 1): (ventral region decreased amount) edn1<tf216b/tf216b> ZDB-PUB-160409-4; (ventral region morphology) edn1<tf216b/tf216b> ZDB-PUB-160409-4
- eif2ak3 (eukaryotic translation initiation factor 2 alpha kinase 3): (kinked) pek<td14/td14> ZDB-PUB-970210-30; (chondrocyte decreased size) pek<td14/td14> ZDB-PUB-970210-30
- eif3f (eukaryotic translation initiation factor 3, subunit F): (malformed) AB + MO1-eif3f ZDB-PUB-170430-8
- erc1b (ELKS/RAB6-interacting/CAST family member 1b): (decreased size) kim<m533/m533> (AB) ZDB-PUB-970210-31
- esf1 (ESF1 nucleolar pre-rRNA processing protein): (absent) esf1<ouc5/ouc5> (TU) ZDB-PUB-180804-5; (absent) esf1<ouc3/ouc3> (TU) ZDB-PUB-180804-5; (absent) esf1<ouc4/ouc4> (TU) ZDB-PUB-180804-5
- esrra (estrogen related receptor alpha): (embryonic viscerocranium morphogenesis decreased process quality) y1Tg + MO3-esrra + MO4-esrra ZDB-PUB-151216-21; (embryonic viscerocranium morphogenesis decreased process quality) WT + MO3-esrra + MO4-esrra ZDB-PUB-151216-21; (increased amount) WT + MO3-esrra + MO4-esrra ZDB-PUB-151216-21; 2 more
- ext2 (exostosin glycosyltransferase 2): (chondrocyte circular) ext2<tw25e/tw25e>; y1Tg ZDB-PUB-120809-5; (chondrocyte disorganized) ext2<tw25e/tw25e>; y1Tg ZDB-PUB-120809-5; (decreased length) ext2<tw25e/tw25e>; y1Tg ZDB-PUB-120809-5; 2 more
- extl3 (exostosin like glycosyltransferase 3): (decreased size) extl3<tm70g/tm70g> ZDB-PUB-970210-29; (increased thickness) extl3<tm70g/tm70g> ZDB-PUB-970210-29; (increased thickness) extl3<tm70g/tm70g>; y1Tg ZDB-PUB-120809-5; 2 more
- fgf20b (fibroblast growth factor 20b): (decreased size) WT + MO1-fgf20b ZDB-PUB-110609-14; (decreased size) WT + MO2-fgf20b ZDB-PUB-110609-14
- fgfr3 (fibroblast growth factor receptor 3): (increased amount) fgfr3<zf3389/zf3389> (AB) ZDB-PUB-200710-20; (increased amount) fgfr3<zf3388/zf3388> (AB) ZDB-PUB-200710-20
- foxd3 (forkhead box D3): (decreased size) foxd3<m188/m188> (AB) ZDB-PUB-970210-31
- foxi1 (forkhead box i1): (decreased length) foxi1<m271/m271> (AB) ZDB-PUB-970210-31; (mislocalised posteriorly) foxi1<m271/m271> (AB) ZDB-PUB-970210-31
- fras1 (Fraser extracellular matrix complex subunit 1): (morphology) fras1<te262d/te262d> (AB) ZDB-PUB-160608-1
- ftt: (hypoplastic) ftt<tft9/tft9> (AB) ZDB-PUB-110119-23
- gcm2 (GCM transcription factor 2): (decreased size) WT + MO5-gcm2 ZDB-PUB-040826-7
- get: (chondrocyte morphology) get<ty111/ty111> ZDB-PUB-970210-30; (chondrocyte disorganized) get<ti240/ti240> ZDB-PUB-970210-30; (chondrocyte morphology) get<ti240/ti240> ZDB-PUB-970210-30; 1 more
- gle1 (GLE1 RNA export mediator): (aplastic) gle1<hi4161aTg/hi4161aTg> ZDB-PUB-120227-8
- gpatch3 (G-patch domain containing 3): (malformed) TU + MO1-gpatch3 ZDB-PUB-170412-5
- gpc4 (glypican 4): (deformed) gpc4<fr6/fr6> ZDB-PUB-151016-16
- ham: (kinked) ham<te296c/te296c> ZDB-PUB-970210-30; (chondrocyte disorganized) ham<te296c/te296c> ZDB-PUB-970210-30; (chondrocyte decreased size) ham<te296c/te296c> ZDB-PUB-970210-30; 3 more
- hen: (kinked) hen<tu248/tu248> ZDB-PUB-970210-30; (kinked) hen<tq251f/tq251f> ZDB-PUB-970210-30; (chondrocyte decreased size) hen<tq251f/tq251f> ZDB-PUB-970210-30; 3 more
- hot: (chondrocyte morphology) hot<to273e/to273e> ZDB-PUB-970210-30; (chondrocyte morphology) hot<tl20b/tl20b> ZDB-PUB-970210-30; (chondrocyte morphology) hot<tl17d/tl17d> ZDB-PUB-970210-30; 2 more
- hspa8 (heat shock protein 8): (increased amount) hspa8<ouc8/ouc8> ZDB-PUB-221018-40; (spatial pattern) hspa8<ouc8/ouc8>; y1Tg/y1Tg ZDB-PUB-221018-40; (decreased amount) hspa8<ouc8/ouc8> ZDB-PUB-221018-40; 12 more
- htt (huntingtin): (morphology) WT + MO1-htt ZDB-PUB-091005-11; (aplastic) WT + MO1-htt ZDB-PUB-091005-11
- hyd: (decreased size) hyd<m205/m205> (AB) ZDB-PUB-970210-31
- ip6k2a (inositol hexakisphosphate kinase 2a): (morphology) WT + MO3-ip6k2a ZDB-PUB-101101-11
- itga5 (integrin subunit alpha 5): (has fewer parts of type ceratobranchial cartilage) itga5<b926/b926> ZDB-PUB-150327-6
- josd1 (Josephin domain containing 1): (malformed) AB + MO1-josd1 ZDB-PUB-170430-8
- josd2 (Josephin domain containing 2): (malformed) AB + MO1-josd2 ZDB-PUB-170430-8
- kmt2d (lysine methyltransferase 2D): (lacks parts or has fewer parts of type hyosymplectic cartilage) kmt2d<zy59/zy59> (AB) ZDB-PUB-190904-3; (lacks parts or has fewer parts of type ceratohyal cartilage) kmt2d<zy59/zy59> (AB) ZDB-PUB-190904-3
- koi: (chondrocyte neoplastic) koi<tl226d/tl226d> ZDB-PUB-970210-30; (decreased size) koi<tl226d/tl226d> ZDB-PUB-970210-30; (increased thickness) koi<tl226d/tl226d> ZDB-PUB-970210-30
- leo1 (LEO1 component of Paf1/RNA polymerase II complex): (aplastic) leo1<la1186/la1186> ZDB-PUB-100302-4
- lit: (decreased size) lit<m181/m181> (AB) ZDB-PUB-970210-31
- lmna (lamin A): (physical object quality) WT + MO3-lmna ZDB-PUB-110512-13
- loxa (lysyl oxidase a): (deformed) WT + MO2-loxa ZDB-PUB-080512-9
- loxl3b (lysyl oxidase like 3b): (malformed) WT + MO1-loxl3b ZDB-PUB-110124-1; (malformed) WT + MO1-loxl3b + MO4-tp53 ZDB-PUB-110124-1; (immature) WT + MO1-loxl3b ZDB-PUB-110124-1; 1 more
- mecom (MDS1 and EVI1 complex locus): (decreased distribution) mecom<co1005/co1005> ZDB-PUB-200212-13
- mia3 (MIA SH3 domain ER export factor 3): (spatial pattern) mia3<mw92/mw92> ZDB-PUB-210114-16
- mir27a (microRNA 27a): (decreased size) AB + MO2-mir27a ZDB-PUB-170621-12; (malformed) AB + MO2-mir27a ZDB-PUB-170621-12; (chondrocyte differentiation decreased occurrence) AB + MO2-mir27a ZDB-PUB-170621-12
- mkxa (mohawk homeobox a): (physical object quality) WT + MO1-mkxa + MO4-tp53 ZDB-PUB-091221-25; (physical object quality) WT + MO2-mkxa ZDB-PUB-091221-25
- msx1a (muscle segment homeobox 1a): (malformed) WT + MO2-msx1a ZDB-PUB-120514-16
- mysm1 (Myb-like, SWIRM and MPN domains 1): (malformed) AB + MO1-mysm1 ZDB-PUB-170430-8
- ndst1a (N-deacetylase/N-sulfotransferase (heparan glucosaminyl) 1a): (malformed) y1Tg + MO1-ndst1a + MO4-tp53 ZDB-PUB-150315-6; (decreased size) WT + MO1-ndst1a + MO4-tp53 ZDB-PUB-150315-6; (decreased size) WT + MO2-ndst1a + MO4-tp53 ZDB-PUB-150315-6; 1 more
- nkx2-3 (NK2 homeobox 3): (decreased distribution) y1Tg + MO2-nkx2.3 (TU) ZDB-PUB-231201-6; (posterior region spatial pattern) y1Tg + MO2-nkx2.3 (TU) ZDB-PUB-231201-6; (cell population proliferation decreased process quality) y1Tg + MO2-nkx2.3 (TU) ZDB-PUB-231201-6; 1 more
- nolc1 (nucleolar and coiled-body phosphoprotein 1): (morphology) WT + MO3-nolc1 ZDB-PUB-190309-6
- pgap1 (post-GPI attachment to proteins inositol deacylase 1): (disorganized) WT + MO1-pgap1 ZDB-PUB-120514-16
- plod3 (procollagen-lysine, 2-oxoglutarate 5-dioxygenase 3): (morphology) mgt<m350/m350> (AB) ZDB-PUB-970210-31; (loose) mgt<m350/m350> (AB) ZDB-PUB-970210-31
- pnn (pinin, desmosome associated protein): (malformed) WT + MO2-pnn ZDB-PUB-120727-18; (decreased size) WT + MO2-pnn ZDB-PUB-120727-18; (malformed) WT + MO1-pnn ZDB-PUB-120727-18; 1 more
- polr1c (RNA polymerase I and III subunit C): (absent) polr1c<hi1124Tg/hi1124Tg> ZDB-PUB-160315-7; (absent) AB + MO1-polr1c ZDB-PUB-160315-7
- pos: (decreased size) pos<m485/m485> (AB) ZDB-PUB-970210-31
- prdm16 (PR domain containing 16): (decreased distribution) prdm16<co1006/co1006> ZDB-PUB-200212-13
- prdm1a (PR domain containing 1a, with ZNF domain): (lacks all parts of type ceratobranchial 5 cartilage) prdm1a<m805/m805> ZDB-PUB-150327-6; (lacks all parts of type ceratobranchial 4 cartilage) prdm1a<m805/m805> ZDB-PUB-150327-6; (has fewer parts of type ceratobranchial cartilage) AB + MO2-prdm1a ZDB-PUB-150327-6; 1 more
- psmd7 (proteasome 26S subunit, non-ATPase 7): (malformed) AB + MO1-psmd7 ZDB-PUB-170430-8
- ptpn21 (protein tyrosine phosphatase non-receptor type 21): (decreased size) WT + MO1-ptpn21 ZDB-PUB-071001-19
- rbms3 (RNA binding motif, single stranded interacting protein): (malformed) AB + MO1-rbms3 ZDB-PUB-121102-28
- rcc2 (regulator of chromosome condensation 2): (misaligned with pharyngeal arch cartilage) hu5910Tg + MO1-rcc2 ZDB-PUB-140731-3
- rer1 (retention in endoplasmic reticulum sorting receptor 1): (chondrocyte decreased amount) AB + MO2-rer1 ZDB-PUB-130403-6; (morphology) AB + MO2-rer1 ZDB-PUB-130403-6
- rerea (arginine-glutamic acid dipeptide (RE) repeats a): (chondrocyte circular) rerea<tb210/tb210> ZDB-PUB-070629-17
- ric1 (RIC1 homolog, RAB6A GEF complex partner 1): (decreased size) ric1<m715/m715> (AB) ZDB-PUB-970210-31; (decreased size) ric1<m641/m641> (AB) ZDB-PUB-970210-31; (decreased size) ric1<m211/m211> (AB) ZDB-PUB-970210-31; 1 more
- rix: (decreased size) rix<m526/m526> (AB) ZDB-PUB-970210-31
- rmrp: (increased amount) rmrp<zf3563/zf3563> ZDB-PUB-190627-12
- rnf2 (ring finger protein 2): (poorly ossified) rnf2<ibl30/ibl30> ZDB-PUB-130927-13; (poorly ossified) rnf2<ibl31/ibl31> ZDB-PUB-130927-13
- rps9 (ribosomal protein S9): (absent) rps9<la490/la490> (AB) ZDB-PUB-191022-3; (absent) rps9<la491/la491> (AB) ZDB-PUB-191022-3
- scrib (scribble planar cell polarity protein): (deformed) scrib<rw468/rw468> ZDB-PUB-151016-16
- sec23a (Sec23 homolog A, coat complex II component): (decreased size) sec23a<m299/m299> (AB) ZDB-PUB-970210-31
- sec24d (SEC24 homolog D, COPII coat complex component): (decreased size) sec24d<m137/m137> (AB) ZDB-PUB-970210-31; (extracellular matrix decreased volume) sec24d<m494/m494> (AB) ZDB-PUB-100511-10; (decreased size) sec24d<m421/m421> (AB) ZDB-PUB-970210-31; 6 more
- sec31a (SEC31 homolog A, COPII coat complex component): (malformed) AB + MO1-sec31a ZDB-PUB-120529-7
- smad5 (SMAD family member 5): (condensed) smad5<m169/m169> (AB) ZDB-PUB-970210-31
- sox10 (SRY-box transcription factor 10): (morphology) ba2Tg + MO4-sox10 ZDB-PUB-160716-5
- sox32 (SRY-box transcription factor 32): (associated with pharyngeal arch cartilage) sox32<ta56/ta56>; kca4Tg/+ ZDB-PUB-120106-5; (aplastic) sox32<ta56/ta56> ZDB-PUB-160429-8
- sox9a (SRY-box transcription factor 9a): (absent) sox9a<tw37/tw37> ZDB-PUB-970210-30
- stn: (decreased size) stn<m617/m617> (AB) ZDB-PUB-970210-31
- stp_m365: (decreased size) stp_m365<m365/m365> (AB) ZDB-PUB-970210-31
- tbx1 (T-box transcription factor 1): (fused with pharyngeal arch cartilage) tbx1<tm208/tm208> ZDB-PUB-001017-2; (disorganized) tbx1<tm208/tm208> ZDB-PUB-001017-2; (fused with pharyngeal arch cartilage) tbx1<tu285/tu285> ZDB-PUB-001017-2; 4 more
- tbx2a (T-box transcription factor 2a): (morphology) sqet331BEt + MO4-tbx2a ZDB-PUB-131119-6
- tcf21 (transcription factor 21): (morphology) tcf21<tpl119/+>; tcf21<tpl120/+> ZDB-PUB-161129-4
- tfap2a (transcription factor AP-2 alpha): (decreased size) tfap2a<m610/m610> (AB) ZDB-PUB-970210-31; (decreased size) tfap2a<m780/m780> (AB) ZDB-PUB-970210-31
- tnfaip3 (tumor necrosis factor, alpha-induced protein 3): (malformed) AB + MO1-tnfaip3 ZDB-PUB-170430-8
- uchl3 (ubiquitin carboxyl-terminal esterase L3 (ubiquitin thiolesterase)): (malformed) AB + MO1-uchl3 ZDB-PUB-170430-8
- uchl5 (ubiquitin carboxyl-terminal hydrolase L5): (malformed) AB + MO1-uchl5 ZDB-PUB-170430-8
- ugdh (UDP-glucose 6-dehydrogenase): (decreased size) ugdh<m151/m151> (AB) ZDB-PUB-970210-31; (condensed) ugdh<m151/m151> (AB) ZDB-PUB-970210-31; (decreased size) ugdh<m310/m310> (AB) ZDB-PUB-970210-31
- unm_tft60: (decreased size) unm_tft60<tft60/tft60> (AB) ZDB-PUB-110119-23
- unm_tft7: (decreased size) unm_tft7<tft7/tft7> (AB) ZDB-PUB-110119-23
- unm_ti236: (chondrocyte decreased size) unm_ti236<ti236/ti236> ZDB-PUB-970210-30; (chondrocyte disorganized) unm_ti236<ti236/ti236> ZDB-PUB-970210-30
- unm_to119e: (chondrocyte disorganized) unm_to119e<to119e/to119e> ZDB-PUB-970210-30; (chondrocyte decreased size) unm_to119e<to119e/to119e> ZDB-PUB-970210-30
- unm_to259b: (chondrocyte disorganized) unm_to259b<to259b/to259b> ZDB-PUB-970210-30; (chondrocyte decreased size) unm_to259b<to259b/to259b> ZDB-PUB-970210-30
- unm_tv42b: (chondrocyte decreased size) unm_tv42b<tv42b/tv42b> ZDB-PUB-970210-30; (chondrocyte disorganized) unm_tv42b<tv42b/tv42b> ZDB-PUB-970210-30
- unm_ty118a: (chondrocyte disorganized) unm_ty118a<ty118a/ty118a> ZDB-PUB-970210-30; (chondrocyte decreased size) unm_ty118a<ty118a/ty118a> ZDB-PUB-970210-30
- unm_ty22e: (chondrocyte decreased size) unm_ty22e<ty22e/ty22e> ZDB-PUB-970210-30; (chondrocyte disorganized) unm_ty22e<ty22e/ty22e> ZDB-PUB-970210-30
- usb1 (U6 snRNA biogenesis 1): (morphology) AB + MO3-usb1 + MO4-usb1 ZDB-PUB-151103-3
- usp15 (ubiquitin specific peptidase 15): (malformed) AB + MO1-usp15 ZDB-PUB-170430-8
- usp18 (ubiquitin specific peptidase 18): (malformed) AB + MO1-usp18 ZDB-PUB-170430-8
- usp20 (ubiquitin specific peptidase 20): (malformed) AB + MO1-usp20 ZDB-PUB-170430-8
- usp21 (ubiquitin specific peptidase 21): (malformed) AB + MO1-usp21 ZDB-PUB-170430-8
- usp24 (ubiquitin specific peptidase 24): (malformed) AB + MO1-usp24 ZDB-PUB-170430-8
- usp25 (ubiquitin specific peptidase 25): (malformed) AB + MO1-usp25 ZDB-PUB-170430-8
- usp36 (ubiquitin specific peptidase 36): (malformed) AB + MO1-usp36 ZDB-PUB-170430-8
- usp37 (ubiquitin specific peptidase 37): (malformed) AB + MO1-usp37 ZDB-PUB-170430-8
- usp39 (ubiquitin specific peptidase 39): (malformed) AB + MO1-usp39 ZDB-PUB-170430-8
- usp44 (ubiquitin specific peptidase 44): (malformed) AB + MO1-usp44 ZDB-PUB-170430-8
- usp48 (ubiquitin specific peptidase 48): (malformed) AB + MO1-usp48 ZDB-PUB-170430-8
- usp5 (ubiquitin specific peptidase 5 (isopeptidase T)): (malformed) AB + MO1-usp5 ZDB-PUB-170430-8
- usp7 (ubiquitin specific peptidase 7 (herpes virus-associated)): (malformed) AB + MO1-usp7 ZDB-PUB-170430-8
- uxs1 (UDP-glucuronate decarboxylase 1): (chondrocyte circular) uxs1<hi954Tg/hi954Tg>; y1Tg ZDB-PUB-120809-5; (aplastic) uxs1<w60/w60> ZDB-PUB-100317-28; (chondrocyte disorganized) uxs1<hi954Tg/hi954Tg>; y1Tg ZDB-PUB-120809-5; 4 more
- vangl2 (VANGL planar cell polarity protein 2): (deformed) vangl2<m209/m209> ZDB-PUB-151016-16
- vcpip1 (valosin containing protein (p97)/p47 complex interacting protein 1): (malformed) AB + MO1-vcpip1 ZDB-PUB-170430-8
- vgll2a (vestigial-like family member 2a): (hypoplastic) WT + MO1-vgll2a ZDB-PUB-110713-55
- wib: (decreased size) wib<m384/m384> (AB) ZDB-PUB-970210-31
- wnt11f2 (wnt 11, family member 2): (cartilage element mislocalised) wnt11f2<tz216/tz216> ZDB-PUB-151016-16; (deformed) wnt11f2<tz216/tz216> ZDB-PUB-151016-16
- wnt5b (wingless-type MMTV integration site family, member 5b): (chondrocyte decreased size) wnt5b<ti265/ti265> ZDB-PUB-970210-30; (chondrocyte increased amount) wnt5b<ti265/ti265> ZDB-PUB-970210-30; (cartilage element decreased length) wnt5b<ta98/ta98> ZDB-PUB-151016-16; 9 more
- zhi: (decreased size) zhi<m315/m315> (AB) ZDB-PUB-970210-31
- zic2a (zic family member 2 (odd-paired homolog, Drosophila), a): (hypoplastic) WT + MO3-zic2a ZDB-PUB-130610-54
- zic2b (zic family member 2 (odd-paired homolog, Drosophila) b): (hypoplastic) WT + MO2-zic2b ZDB-PUB-130610-54
